GOCC_CYTOPLASMIC_SIDE_OF_ENDOPLASMIC_RETICULUM_MEMBRANE
Homo sapiens, MSigDB 2026.2.Hs, GO cellular component

cytoplasmic side of endoplasmic reticulum membrane

Exact source: GO:0098554

Members (38):
- VAPA (VAMP associated protein A)
- SPTSSA (serine palmitoyltransferase small subunit A)
- ALG2 (ALG2 alpha-1,3/1,6-mannosyltransferase)
- CERS4 (ceramide synthase 4)
- CERS5 (ceramide synthase 5)
- OTULINL (OTU deubiquitinase with linear linkage specificity like)
- SPTLC1 (serine palmitoyltransferase long chain base subunit 1)
- RPS26 (ribosomal protein S26)
- THADA (THADA armadillo repeat containing)
- SPPL2B (signal peptide peptidase like 2B)
- ALG13 (ALG13 UDP-N-acetylglucosaminyltransferase subunit)
- ALG14 (ALG14 UDP-N-acetylglucosaminyltransferase subunit)
- RPS28 (ribosomal protein S28)
- KDSR (3-ketodihydrosphingosine reductase)
- SPTLC2 (serine palmitoyltransferase long chain base subunit 2)
- SPPL2C (signal peptide peptidase like 2C)
- PKD2 (polycystin 2, transient receptor potential cation channel)
- CERS1 (ceramide synthase 1)
- SQLE (squalene epoxidase)
- HM13 (histocompatibility minor 13)
- EPM2AIP1 (EPM2A interacting protein 1)
- DNAJB2 (DnaJ heat shock protein family (Hsp40) member B2)
- EPM2A (EPM2A glucan phosphatase, laforin)
- CERS2 (ceramide synthase 2)
- PTPN1 (protein tyrosine phosphatase non-receptor type 1)
- HMGCR (3-hydroxy-3-methylglutaryl-CoA reductase)
- RPS29 (ribosomal protein S29)
- RPL27 (ribosomal protein L27)
- SPPL3 (signal peptide peptidase like 3)
- LSS (lanosterol synthase)
- FDFT1 (farnesyl-diphosphate farnesyltransferase 1)
- ALG5 (ALG5 dolichyl-phosphate beta-glucosyltransferase)
- GNRH1 (gonadotropin releasing hormone 1)
- ALG1 (ALG1 chitobiosyldiphosphodolichol beta-mannosyltransferase)
- SPPL2A (signal peptide peptidase like 2A)
- DEGS1 (delta 4-desaturase, sphingolipid 1)
- DNAJA1 (DnaJ heat shock protein family (Hsp40) member A1)
- ITPR3 (inositol 1,4,5-trisphosphate receptor type 3)
